Set: Dyskinesia, Medication-Induced
Species: Homo sapiens
Database: Harmonizome dataset DisGeNET Gene-Phenotype Associations
Link: https://www.disgenet.org/browser/0/1/0/C0751088
Set type: phenotype
Association: gene-phenotype associations curated from genetic association studies
Measurement: genetic association by data aggregation from genome-wide association and other genetic association studies

Genes (15):
- TH (tyrosine hydroxylase)
- HOMER1 (homer scaffold protein 1)
- CCK (cholecystokinin)
- CAT (catalase)
- FOSB (FosB proto-oncogene, AP-1 transcription factor subunit)
- DRD2 (dopamine receptor D2)
- PENK (proenkephalin)
- GCH1 (GTP cyclohydrolase 1)
- PDYN (prodynorphin)
- DRD1 (dopamine receptor D1)
- DRD3 (dopamine receptor D3)
- GAD1 (glutamate decarboxylase 1)
- RGS9 (regulator of G protein signaling 9)
- GDNF (glial cell derived neurotrophic factor)
- RASGRF1 (Ras protein specific guanine nucleotide releasing factor 1)
